# negative regulation of mrna 3'-end processing

Organism: Homo sapiens
Source: Harmonizome dataset GO Biological Process Annotations
Set type: biological process
Association: gene-biological process associations from curated gene annotations
Measurement: association by literature curation

Any process that stops, prevents, or reduces the frequency, rate or extent of mRNA 3'-end processing. (Gene Ontology, GO_0031441)

Genes (10):
- BARD1 (BRCA1 associated RING domain 1)
- CCNT1 (cyclin T1)
- CDK9 (cyclin dependent kinase 9)
- CTR9 (CTR9 component of Paf1/RNA polymerase II complex)
- NELFE (negative elongation factor complex member E)
- RNF20 (ring finger protein 20)
- RNF40 (ring finger protein 40)
- SUPT5H (SPT5 homolog, DSIF elongation factor subunit)
- TOB1 (transducer of ERBB2, 1)
- ZC3H14 (zinc finger CCCH-type containing 14)

Link: http://amigo.geneontology.org/amigo/term/GO:0031441
